resistance to chemicals: decreased (2-amino-6-hydroxyaminopurine)
Saccharomyces cerevisiae S288C, Saccharomyces Genome Database phenotype annotations

Parent terms: is a resistance to chemicals: decreased

Genes whose perturbation gives this phenotype (3):
- AAH1 (adenine deaminase): null, classical genetics, sensitive to the mutagenic or toxic effect of AHA PMID:15932646
- LOG1 (Log1p): null, classical genetics, sensitive to the mutagenic or toxic effect of AHA PMID:15932646
- ADE12 (adenylosuccinate synthase): null, classical genetics, sensitive to the mutagenic or toxic effect of AHA PMID:15932646
